Organism: Homo sapiens
Source: miEAA, GO Annotations indirect mature

microRNAs (22):
hsa-miR-1587, hsa-miR-193a-5p, hsa-miR-3147, hsa-miR-3620-5p, hsa-miR-3925-3p, hsa-miR-4269, hsa-miR-4492, hsa-miR-4498, hsa-miR-4645-5p, hsa-miR-4656, hsa-miR-4673, hsa-miR-4674, hsa-miR-4675, hsa-miR-4741, hsa-miR-5001-5p, hsa-miR-5088-3p, hsa-miR-515-5p, hsa-miR-519e-5p, hsa-miR-6715b-5p, hsa-miR-6829-5p, hsa-miR-762, hsa-miR-766-3p

microRNA set: D-serine metabolic process (GO:0070178)
